# Lobular Neoplasia

Organism: Homo sapiens
Source: Enrichr library DisGeNET
Set type: genes associated with a disease
Resource: https://www.disgenet.org

Genes (18):
APOE CDH1 CDKN2A CFH CTNND1 CYP2B6 CYP2C19 DKK1 ESR1 HPRT1 HSP90AA1 MIR224 MIR375 MYC PCNA PPIG PRLR PTGS2
